# abnormal tear film morphology

Organism: Mus musculus
Source: Mouse Genome Informatics, Mammalian Phenotype annotations of single-gene genotypes

any alteration in the structure, biochemical composition, or stability of the thin acellular fluid layer that adheres to the most superficial layer of the corneal epithelium and lubricates and protects the ocular surface; the film is generally composed of three layers: (i) an inner mucous layer, secreted largely by the conjunctival goblet cells with contributions from the lacrimal glands, which coats the cornea, provides a hydrophobic layer, and allows for even distribution of the tear film; (ii) a middle aqueous layer, secreted by the lacrimal glands, which keeps the corneal surface moist, and provides a mechanism for oxygenation and nutrient exchange with the avascular anterior corneal tissue; and (iii) an outer lipid layer, secreted principally by the Meibomian (tarsal) glands although lipid tear elements also are contributed by the Harderian glands; tear film lipids form a monolayer on the tear surface, and function by enhancing the surface tension which supports the integrity of the tear film against collapse due to gravity and also slows down the loss of the tear film by evaporation; in addition , the lipid layer provides a glassy, smooth interface between the air and the transparent cornea

Genes whose perturbation gives this phenotype (3):
- Awat1 (acyl-CoA wax alcohol acyltransferase 1): Awat1<em1Akih>/Awat1<em1Akih> PMID:34113821
- Awat2 (acyl-CoA wax alcohol acyltransferase 2): Awat2<tm1.2Golc>/Awat2<tm1.2Golc> PMID:32851726; Awat2<tm1.2Golc>/Y PMID:32851726; Awat2<em1Akih>/Awat2<em1Akih> PMID:34113821
- Far2 (fatty acyl CoA reductase 2): Far2<em1Akih>/Far2<em1Akih> PMID:35238077

Identifier: MP:0014131
Synonyms: abnormal precorneal film morphology
Parent terms: is a abnormal anterior eye segment morphology; is a abnormal ocular surface morphology
